Transcription factor: Gzf1 (GDNF-inducible zinc finger protein 1)
Species: Mus musculus
Database: TFLink, small- and large-scale evidence

Targets (1):
Hoxa10
